# Intestinal Obstruction

Organism: Homo sapiens
Source: Enrichr library GeDiPNet 2023
Set type: genes associated with a disease
Resource: http://gedipnet.bicnirrh.res.in/

Genes (57):
SDHB, MT-TS2, CTNNB1, MT-TS1, NOTCH3, PTPN22, EDN3, INHBA, MYC, HLA-DPA1, JAK3, EDNRB, MITF, MVK, TNFRSF1A, PDGFRB, TBCE, SLC26A9, SOX10, PRTN3, GUCY2C, MEFV, ERCC2, APC, MT-ND1,
SDHC, MT-ND4, MT-TQ, MT-ND6, F5, HLA-DPB1, ECE1, MT-TL1, MT-CO2, RET, STK11, SLC9A3, NOD2, SDHA, GDNF, MT-CO1, IL6, MT-TH, SLC6A14, NRTN, JAK2, CTLA4, SEMA3C, MT-TW, PDGFRA,
MT-TF, MT-ND5, KIT, SEMA3D, MT-CO3, SDHD, CD55
